Organism: Homo sapiens
Source: Enrichr library PheWeb 2019
Set type: genes mapped to variants associated with a trait
Resource: http://pheweb.sph.umich.edu/

Genes (32):
- AP000322.53
- CDR1 (cerebellar degeneration related 1)
- CNTN6 (contactin 6)
- CSMD1 (CUB and Sushi multiple domains 1)
- CYP2B6 (cytochrome P450 family 2 subfamily B member 6)
- CYTIP (cytohesin 1 interacting protein)
- CYTL1 (cytokine like 1)
- ENTPD6 (ectonucleoside triphosphate diphosphohydrolase 6)
- FMN2 (formin 2)
- GLI3 (GLI family zinc finger 3)
- GPX5 (glutathione peroxidase 5)
- HS1BP3 (HCLS1 binding protein 3)
- KCNE1 (potassium voltage-gated channel subfamily E regulatory subunit 1)
- LRP2 (LDL receptor related protein 2)
- NCAM2 (neural cell adhesion molecule 2)
- NWD2 (NACHT and WD repeat domain containing 2)
- NXPH1 (neurexophilin 1)
- OR2B6 (olfactory receptor family 2 subfamily B member 6)
- PDE3A (phosphodiesterase 3A)
- RAB38 (RAB38, member RAS oncogene family)
- RORA (RAR related orphan receptor A)
- SMIM11 (small integral membrane protein 11)
- SMS (spermine synthase)
- SPACA7 (sperm acrosome associated 7)
- UQCRFS1 (ubiquinol-cytochrome c reductase, Rieske iron-sulfur polypeptide 1)
- ZKSCAN3 (zinc finger with KRAB and SCAN domains 3)
- ZKSCAN4 (zinc finger with KRAB and SCAN domains 4)
- ZKSCAN8 (zinc finger with KRAB and SCAN domains 8)
- ZNF165 (zinc finger protein 165)
- ZSCAN12 (zinc finger and SCAN domain containing 12)
- ZSCAN16 (zinc finger and SCAN domain containing 16)
- ZSCAN9 (zinc finger and SCAN domain containing 9)

Gene set: Diseases of spleen
